Organism: Homo sapiens
Source: Enrichr library Rummagene signatures
Set type: gene sets mined from supplementary tables of open-access papers
Resource: https://rummagene.com/

Labelled down (926):
S100A4, SUMF2, MSRB3, DOCK5, CRCP, THOP1, KBTBD11, GAS2L1, MRPS2, ABHD15, PLPPR4, TJP2, SDC3, ERRFI1, IRX3, HIP1, DLX3, ADAMTSL4, AHNAK2, CD44, FZD1, H4C16, PRKCA, FAM50B, IFFO1,
WNT16, TUBB3, GPR68, ZNF248, APEX2, ZIC1, NPTX1, GPRIN1, SSRP1, ENDOD1, H3C2, SNTA1, LRRCC1, NFATC2IP, HASPIN, PDE4A, AQP1, KRT19, ARNT2, PARN, ABHD11, MTMR4, NUDT16, RAB11FIP3, CSRP1,
YKT6, NAXE, MYO1C, KCNQ5, OPHN1, DBNDD2, LZTS1, CDH18, ADAMTSL1, CBX6, MAMSTR, BSDC1, ELK3, PRRX2, PIMREG, THEM6, CEP19, PCBP4, SLC10A3, PGAM5, FAM174C, OSTF1, CNOT12, GLUL, ABCA2,
NIN, NAV2, ATP8B2, H2BC13, RHOG, PIGX, ZFYVE19, MEGF6, EPS8, SLC44A2, TGOLN2, ETHE1, ADCK2, ISY1-RAB43, SMAD3, RPS6KA4, LAMA3, RAD51D, ULBP3, CDH6, TGFBR1, NES, RND3, FYN, SACK1H,
SCFD2, TRAF3, CBR3, MRM1, SCYL1, FMC1-LUC7L2, ISY1, TMEM263, TRNAU1AP, CPNE3, CEACAM21, EHBP1L1, REXO5, NOTCH3, H4C11, NME4, BTBD2, LYPD6, DHRS4L1, LY6K, LRRC20, FAM47E, HGF, GABBR2, IGFBP3,
NTF3, SKP2, PPP1R18, FOLR2, ELOVL1, GINS2, TLE5, NPC1, PLEKHA4, TOR3A, TSR3, AP2B1, FHL1, REEP4, LDLRAP1, ANKRD35, LRRK1, CDIPT, UBE2S, PTGR1, ARPC1B, GLE1, CDC42EP3, MKX, KCNS3,
DCLK1, HEPH, FBLN7, PENK, VAT1L, BRI3BP, LIMK1, PDXK, SERPINE1, SCARF2, TUT1, S1PR3, CCND1, PARP3, RPTOR, FAAP24, H2AC4, MALL, DALRD3, ASXL2, FBXW4, PELI3, NHSL3, BEX2, CCPG1,
VPS4A, HNRNPF, TBX2, FST, H2AC12, GALNT6, DAZAP2, TK1, LARS2, FAM20C, ADRA2A, MCM3, MSX1, GALNT12, ZYX, XYLT2, SLC66A3, TRAIP, PLCD1, ALAD, NTNG1, CTSF, ISLR, XPC, TMEM47,
KIF4A, THSD4, POFUT1, H4C13, PODXL, KPNA4, STXBP1, EPS8L2, TMEM129, KRT14, NT5C, FAM120C, NUP188, PODN, COMP, SLC6A17, H2AC7, IGSF8, H3C13, CSPG4, CENPS, SYT11, RAB8B, SEMA5A, REEP2,
ADAMTS14, DHRS4L2, ICMT, EREG, PMVK, OSBPL5, GINS4, UBXN6, IRS2, PLEC, TMEM171, KCTD18, EPHB2, H4C5, SLC5A3, IFT54, FOXQ1, NCOA4, ARHGEF6, RRP7A, CENPS-CORT, ITGA2, SH2B3, NRIP3, HTR1F,
PEX12, CLIC3, LAMTOR5, SPHKAP, TMEM35A, GPER1, TPM4, TUBB2A, BDKRB1, NPAS1, SENP3, SORD, GAL, SSX2IP, SULF1, PRPS2, IFI27L1, TRIOBP, PPP1R3E, MSANTD3-TMEFF1, CEMIP, ELFN1, FHOD3, SYNE3, KIAA1217,
PGAP4, OGFOD3, DVL1P1, MTSS2, SLC30A6, PLCB3, AKR7L, EBF3, SLC66A2, SMTN, MCM5, MAGEE1, SERINC3, ACOT1, E2F1, TOR4A, SLC35F6, CD2BP2, CNPY4, PIP5K1C, PSMC3IP, ACD, TOMM34, SHISAL1, MCM2,
ZNF185, SLX1A, TUBB2B, DUSP10, TRIM65, SNX24, CMC4, NDOR1, ARHGDIB, CEP131, BCL2L2, DKK1, GYS1, MDFIC, SLC7A8, ARL6IP1, TSC2, DIABLO, HIVEP1, RGS4, OGDH, C1QTNF2, PALM2AKAP2, SEPHS1, MYADM,
FCRLB, FAM47E-STBD1, CCDC137, DHRS4, SIRT2, NIPAL3, GOPC, CTNNBIP1, HABP4, FAM110B, PRR11, MRPS27, LRRC8D, TREX2, GPR107, RSAD1, SLC38A10, DCAF11, DNASE2, H4C15, NRROS, PTGS1, PLEKHN1, TSKU, SDC4,
TSHZ1, PLXNA2, MRPS34, FYCO1, PEDS1-UBE2V1, SEC22C, TMEM141, HBA1, ZCCHC17, NFASC, EMX2, NBL1, DVL1, MCM4, MICOS10-NBL1, TCTA, HSPB8, DCTN3, SRP9, ID3, LRFN4, B2M, VAT1, GLIS2, GREM2,
ACAP3, FZD8, FAM229B, RNF25, SIRPA, IQGAP3, CCL26, DIRAS1, SCIN, RETREG2, H1-5, JCAD, BLVRB, SPOCD1, EPDR1, TOMM40L, UCK1, PCYT2, MYD88, SLC2A6, NDNF, AKR7A3, XYLT1, ODF2, DPF1,
WBP1L, MAP1S, HDDC3, RUSC1, LYNX1-SLURP2, SACK1G, KCNJ15, SCUBE3, JADE2, FGL2, FOXC2, TRIM14, TRIM34, GLCE, TP53I11, CAMK1, SYNC, CXCL12, COPRS, SYNJ2, POC1B-GALNT4, EZR, EFR3B, ANTXR2, CAB39,
SNN, ULBP2, SLC9D1, BAIAP2L2, CHRAC1, COL8A2, CAVIN2, ANKRD40, RRP7BP, ECE1, NGFR, LRP8, CEP170B, TLN2, PPDPF, DPYSL3, GATA2, POLD2, LENG9, TONSL, OPLAH, DBI, ACOT2, CD9, CRABP2,
HIVEP3, NR2C2AP, ACTL10, KIFC1, KCNN4, DCAKD, TTC7A, SLC35E1, MEA1, SLC1A1, RGCC, RCC1L, TRNP1, CLSPN, CD68, RASD2, RAB42, SSBP3, MRAP2, VASH1, ARHGEF25, BORCS5, MORN4, TUBG1, TCF7,
DDA1, PIGS, ACADS, HIRIP3, METRNL, AKR7A2, DOK1, DOP1B, PORCN, SMAD5, SUOX, NICN1, TERF2IP, DYNC2I2, GM2A, NELFB, GHDC, EHD2, KXD1, ID2, FKBP15, BAALC, SPRY4, H4C8, PRRG1,
ID1, MAP7D1, KIF7, MTMR12, ADD2, LLGL1, SMOC1, GPD1L, H1-0, GABARAP, ABLIM3, LSM2, H4C2, ATP2B4, KLF13, HS6ST1, LRRC4, TADA3, IRX5, HAUS2, SPAG5, NCS1, PRNP, RASA4B, PEDS1,
HEXIM2, ATG16L1, FKTN, MFAP5, ANO3, NCALD, MYL6B, ACVRL1, SMAD9, IK, H6PD, TNFSF12, GEM, TIMP3, ERCC6L, PXMP2, PRSS23, EHD4, TK2, CMBL, CSF1, NCK2, TBC1D5, TRMT2B, PRPF4,
TAFA5, ARMCX4, FAM120A, TIMM29, KIF4B, SMAD6, RNF6, NCBP2L, SPON2, CDK14, P3H4, MYRIP, CAMK2N1, CDC50B, NOTCH2, PAGR1, PSME3IP1, TAGLN, TMEM158, BPNT2, OAF, H1-3, ROR1, H4C3, UBR7,
PUSL1, FLRT3, ZBTB4, UST, SPSB2, IFI27L2, NME3, DERL2, CISD3, MRPL58, TRIM25, ADCY9, PTGES, ZDHHC16, ANG, H1-1, PGF, MAP2K3, ZNF536, THBD, SLC39A1, CEND1, WDR76, RASA4, TNFSF12-TNFSF13,
FOLR3, SNPH, PCMT1, PRPS1, ANAPC11, SLX1B, MAPK11, EEPD1, JRK, SNX8, RCAN3, NR2F2, CCDC51, CAPN5, EFHD2, RASSF2, BACE1, BOC, SLCO2A1, DHRS3, CALHM2, SRP14, LRP10, ADCY3, SERPINB6,
IGFBP6, MASP1, INF2, CALU, ST3GAL4, TRANK1, TUB, THAP3, GALNT4, DEGS1, CABLES2, PPP1R37, LPAR1, CORO2B, RPL39L, GSTCD, ULBP1, NKX3-1, CDC50A, LMOD1, MPDU1, MRPS26, HNRNPAB, TMEM200B, EFS,
NEURL1B, TNFRSF1B, SNED1, GSE1, ADRA2C, MRPL35, NUDT8, PDE7B, TTLL12, RNASEH2A, KIF3C, EFNB2, VSTM4, RIPK4, PYCR3, CDH4, MICAL1, DCK, SOCS2, NGEF, PTGIS, EMG1, PTX3, NCAPH2, HMGB3,
TANGO2, IRX2, CCND3, TMEFF1, PHRF1, TYRO3, TLCD2, APCDD1, PKIG, CHAF1B, MAP3K5, TMCO1, CKB, RNF114, BLVRA, LIMA1, H4C12, TLCD1, REEP5, SAMD4B, GPR137C, KCTD17, RCAN1, CHST11, CRISPLD2,
ZNF395, SLC17A9, PKMYT1, HS3ST2, IER3IP1, HBB, ERBB2, ATOH8, GNA11, HSPB7, CCDC74A, H4C1, UXS1, HBD, PBX1, FMC1, MMP14, EML1, FRAS1, ETS2, ERGIC1, SELENOW, CCDC85B, CD109, APLP1,
CDCA8, TMEM256, H3C14, SZRD1, ZNF551, CNBP, SCOC, LRRC45, CDR2L, CPSF7, PRKG2, MAMLD1, BMF, COX7A1, TXNRD3, NIPSNAP1, TCTN3, H2AC8, STAT5A, RTN4, FOXF1, G6PC3, LIMCH1, CINP, COMMD7,
CCDC74B, GTF2H3, AGPAT3, GPC1, SURF4, BTBD6, CRYL1, KCTD6, SNAI1, PLA2G4A, SAPCD2, VOPP1, CDKL1, H4C4, DHCR24, COPS7A, B4GALT6, FBF1, GALE, CDKN2C, SPECC1L, SCARA3, GPRC5B, PRAG1, ZFP1,
H4C6, FAM219A, MINDY2, DCLRE1B, ACAN, RHOBTB2, CDKN2D, NT5DC3, SEMA3D, PJA1, MAP1A, NUDCD3, MAPKAPK2, PTGER2, MYLK, ANKRD13A, TMEM109, LXN, NABP2, ANKRD13B, MAD2L2, TYMS, ERLIN1, SLC43A3, SYNDIG1,
PPP1R26, SLC5A6, S1PR2, PLCL2, NAB2, SNAPC2, PPP1R3C, ATL1, NOG, HMGN2, KIAA1549L, RFC2, TRAK1, MAP3K6, HOXA13, IRF4, MEX3D, H2BC5, RSPO3, HBA2, CRLF1, WDR45B, IL1R1, TMEM38B, SRC,
POP7, DPYSL2, CLIP2, MYL9, HECW2, NTAN1, RANBP3, ZNF524, SNAP25, CRAT, TUSC1, VCAN, NUBP1, CDT1, RARG, LMNA, PAQR4, SMIM29, MAFB, TNFAIP1, COL5A3, PRR16, ACOT7, A4GALT, H4C9,
CD59, CDC45, ZBTB9, NACAD, LMNB2, AGPAT1, MYO18A, CYLD, TRMT61A, TMEM132B, CACNB3, GAL3ST4, RHOU, FOXF2, LRPAP1, DDIT4L, RAB11FIP5, PREX1, MAPKBP1, IRX1, LRRFIP1, DOK5, STK32B, EYA2, EXOC6B,
MRPL10, FLOT1, MRGPRF, COL6A6, DDX41, FERMT1, KCNS2, SAMD11, AS3MT, PITX2, ZNF672, EDNRA, TOMM7, TMTC1, HSPB2, SUMO3, KCNC4, SOD3, TBX5, TPM3, VIT, RECQL4, LYNX1, ZNF575, CAPN1,
MRTFB, DLX2, MGLL, ARPIN, ZNF7, PHLPP1, SCO2, SH3PXD2B, NCBP2, WIZ, SCAF1, POLE, H3C15, MCM6, H4C14, GPX8, SAC3D1, SEPTIN8, IFI27, B3GALT4, CDH24, H2BC11, BEX1, APBB1, PTGS2,
RIPOR2

Gene list: PMC9010035-Table2.XLSX-down Sample 2 Vs Sample 0-Unnamed 1
Study: PMC9010035
